glucose metabolic process
Arabidopsis thaliana, Gene Ontology annotations

The chemical reactions and pathways involving glucose, the aldohexose gluco-hexose. D-glucose is dextrorotatory and is sometimes known as dextrose; it is an important source of energy for living organisms and is found free as well as combined in homo- and hetero-oligosaccharides and polysaccharides.

Identifier: GO:0006006
Synonyms: cellular glucose metabolic process; glucose metabolism
Parent terms: is a hexose metabolic process
Child terms with annotated genes: glucose catabolic process (6); gluconeogenesis (27)
Aspect: biological process
Evidence codes: IBA biological aspect of ancestor; IDA direct assay; IEA electronic annotation; IMP mutant phenotype

Genes annotated directly (9):
- DPE1 (disproportionating enzyme): acts upstream of or within, IMP PMID:11359613
- G6PD1 (glucose-6-phosphate dehydrogenase 1): acts upstream of or within, IDA PMID:15634201 | involved in, IEA; IBA
- G6PD2 (glucose-6-phosphate dehydrogenase 2): acts upstream of or within, IDA PMID:15634201 | involved in, IEA; IBA
- G6PD3 (glucose-6-phosphate dehydrogenase 3): acts upstream of or within, IDA PMID:15634201 | involved in, IEA; IBA
- G6PD5 (glucose-6-phosphate dehydrogenase 5): acts upstream of or within, IDA PMID:15634201 | involved in, IEA; IBA
- G6PD6 (glucose-6-phosphate dehydrogenase 6): acts upstream of or within, IDA PMID:15634201 | involved in, IEA; IBA
- GAPA (glyceraldehyde 3-phosphate dehydrogenase A subunit): involved in, IEA; IBA
- GAPA-2 (glyceraldehyde 3-phosphate dehydrogenase A subunit 2): involved in, IEA; IBA
- GAPB (glyceraldehyde-3-phosphate dehydrogenase B subunit): involved in, IEA; IBA

Genes annotated directly: involved in, IEA (5):
- G6PD4 (glucose-6-phosphate dehydrogenase 4)
- GAPC1 (glyceraldehyde-3-phosphate dehydrogenase C subunit 1)
- GAPC2 (glyceraldehyde-3-phosphate dehydrogenase C2)
- GAPCP-1 (glyceraldehyde-3-phosphate dehydrogenase of plastid 1)
- GAPCP-2 (glyceraldehyde-3-phosphate dehydrogenase of plastid 2)

Genes annotated directly: involved in, IBA (10):
AT1G47845, AT3G01260, AT3G17940, AT3G47800, AT5G15140, HXK1, HXK2, HXK3, VTC2, VTC5

Further genes annotated to more specific terms (31):
- AT4G20860 (FAD-binding Berberine family protein)
- AT1G56190 (Phosphoglycerate kinase family protein)
- FBP (Inositol monophosphatase family protein)
- PCK2 (phosphoenolpyruvate carboxykinase 2)
- PPC2 (phosphoenolpyruvate carboxylase 2)
- PGK (phosphoglycerate kinase)
- FBA1 (fructose-bisphosphate aldolase 1)
- FBA5 (Aldolase superfamily protein)
- PGI1 (phosphoglucose isomerase 1)
- AT5G64380 (Inositol monophosphatase family protein)
- PPC1 (phosphoenolpyruvate carboxylase 1)
- iPGAM2 (Phosphoglycerate mutase, 2,3-bisphosphoglycerate-independent)
- PPC4 (phosphoenolpyruvate carboxylase 4)
- FBA7 (Aldolase superfamily protein)
- AT5G44360 (FAD-binding Berberine family protein)
- PCK1 (phosphoenolpyruvate carboxykinase 1)
- PGM
- PGK1 (phosphoglycerate kinase 1)
- FBA8 (Aldolase superfamily protein)
- AT5G42740 (Sugar isomerase (SIS) family protein)
- FBA2 (fructose-bisphosphate aldolase 2)
- PPC3 (phosphoenolpyruvate carboxylase 3)
- SBPASE (sedoheptulose-bisphosphatase)
- iPGAM1 (Phosphoglycerate mutase, 2,3-bisphosphoglycerate-independent)
- PDE345 (Aldolase superfamily protein)
- HCEF1 (high cyclic electron flow 1)
- TPI (triosephosphate isomerase)
- TIM (triosephosphate isomerase)
- FBA4 (Aldolase superfamily protein)
- FBA6 (Aldolase superfamily protein)
- AT1G22170 (Phosphoglycerate mutase family protein)
